# Motor Cortex-cluster-RORB+ LINC01202+ Layer 3-5 Glutamatergic Neuron

Organism: Homo sapiens
Source: Enrichr library Azimuth 2023
Set type: marker genes of a cell type
Resource: https://azimuth.hubmapconsortium.org/

Genes (9):
EPHA3, HS3ST4, HTR1F, IL1RAPL2, LINC01202, PCDH7, RORB, TPBG, TSHZ2
